Compound: DOLUTEGRAVIR
Species: Homo sapiens
Database: Probes & Drugs

Targets (8):
- ABCG2 (ATP binding cassette subfamily G member 2 (JR blood group)): biochemical pActivity 4.17
- CYP3A4 (cytochrome P450 family 3 subfamily A member 4): biochemical pActivity 4.27
- ERVW-4 (endogenous retrovirus group W member 4): biochemical pActivity 8.64
- GAG-POL: modulator
- SIGMAR1 (sigma receptor chaperone 1): biochemical pActivity 6.91
- SLC18A3 (solute carrier family 18 member A3): cellular pActivity 5.34
- SLC22A2 (solute carrier family 22 member 2): cellular pActivity 5.72
- TMEM97 (transmembrane protein 97): biochemical pActivity 7.75
